Disease: spondylometaphyseal dysplasia with cone-rod dystrophy
Species: Danio rerio
Database: Alliance of Genome Resources disease annotations
Description: A spondylometaphyseal dysplasia characterized by postnatal growth deficiency, profound short stature, rhizomelia with bowing of the lower extremities, platyspondyly with anterior vertebral protrusions, progressive metaphyseal irregularity and cupping with shortened tubular bones, and early-onset progressive visual impairment associated with a pigmentary maculopathy and electroretinographic evidence of cone-rod dysfunction that has material basis in homozygous or compound heterozygous mutation in the PCYT1A gene on chromosome 3q29.
Identifier: DOID:0112300
Synonyms: SMD-CRD; SMDCRD; spondylometaphyseal dysplasia-cone-rod dystrophy syndrome
Parent terms: is a autosomal recessive disease; is a spondylometaphyseal dysplasia; is a retinitis pigmentosa
Evidence codes: IEA electronic annotation

Associated genes (2):
- pcyt1ab (phosphate cytidylyltransferase 1A, choline b): implicated via orthology, IEA based on PCYT1A (Hsa)
- pcyt1aa (phosphate cytidylyltransferase 1A, choline a): implicated via orthology, IEA based on PCYT1A (Hsa)
